Set: PMC10328386-DataSheet 1.pdf-0-ACVR2A ACVR2A
Species: Homo sapiens
Database: Enrichr library Rummagene kinases
Study: PMC10328386
Set type: gene sets mined from supplementary tables of open-access papers
Resource: https://rummagene.com/

Genes (42):
- ETV6 (ETS variant transcription factor 6)
- COL5A1 (collagen type V alpha 1 chain)
- GSK3B (glycogen synthase kinase 3 beta)
- COL5A3 (collagen type V alpha 3 chain)
- BAP1 (BRCA1 associated deubiquitinase 1)
- AURKA (aurora kinase A)
- APC (APC regulator of Wnt signaling pathway)
- CENPA (centromere protein A)
- H1-4 (H1.4 linker histone, cluster member)
- EPHA2 (EPH receptor A2)
- CDK6 (cyclin dependent kinase 6)
- JAK2 (Janus kinase 2)
- IL7R (interleukin 7 receptor)
- CTNNB1 (catenin beta 1)
- BRAF (B-Raf proto-oncogene, serine/threonine kinase)
- FGFR1 (fibroblast growth factor receptor 1)
- H3C14 (H3 clustered histone 14)
- BCLAF1 (BCL2 associated transcription factor 1)
- HNF1A (HNF1 homeobox A)
- GNA11 (G protein subunit alpha 11)
- CCDC6 (coiled-coil domain containing 6)
- ERBB4 (erb-b2 receptor tyrosine kinase 4)
- LATS1 (large tumor suppressor kinase 1)
- DDR2 (discoidin domain receptor tyrosine kinase 2)
- EGR3 (early growth response 3)
- IFNGR1 (interferon gamma receptor 1)
- ARID2 (AT-rich interaction domain 2)
- INTS12 (integrator complex subunit 12)
- CD70 (CD70 molecule)
- ALK (ALK receptor tyrosine kinase)
- CACNA1D (calcium voltage-gated channel subunit alpha1 D)
- FANCL (FA complementation group L)
- FRMD7 (FERM domain containing 7)
- H3C2 (H3 clustered histone 2)
- GRIN2A (glutamate ionotropic receptor NMDA type subunit 2A)
- ETV1 (ETS variant transcription factor 1)
- FLT1 (fms related receptor tyrosine kinase 1)
- TENT5C (terminal nucleotidyltransferase 5C)
- H3C13 (H3 clustered histone 13)
- H3C15 (H3 clustered histone 15)
- DNMT1 (DNA methyltransferase 1)
- KEL (Kell metallo-endopeptidase (Kell blood group))
